# abolished poly(A)-specific ribonuclease activity

Organism: Schizosaccharomyces pombe
Source: PomBase single-locus phenotype annotations

A molecular function phenotype in which a poly(A)-specific ribonuclease activity is absent.

Genes whose perturbation gives this phenotype (2):
- caf1 (CCR4-NOT core DEDD family RNase subunit Caf1): caf1-D53A (amino_acid_mutation, Not assayed or wild type, Other) PMID:19307292
- cid14 (TRAMP complex poly(A) polymerase subunit Cid14): cid14-DADA (amino_acid_mutation, Not assayed or wild type, Enzyme assay data) PMID:17512405

Identifier: FYPO:0008056
Parent terms: is a abolished ribonuclease activity
